Organism: Homo sapiens
Source: Harmonizome dataset TISSUES Experimental Tissue Protein Expression Evidence Scores
Set type: tissue
Association: protein-tissue associations by integrating evidence from experimental studies
Measurement: association by data aggregation

Genes (33):
- CALM2 (calmodulin 2)
- SNAP25 (synaptosome associated protein 25)
- EML6 (EMAP like 6)
- NUP210L (nucleoporin 210 like)
- RTN4 (reticulon 4)
- CLU (clusterin)
- RPL41 (ribosomal protein L41)
- RPS11 (ribosomal protein S11)
- RPS15 (ribosomal protein S15)
- RPS18 (ribosomal protein S18)
- EIF4A2 (eukaryotic translation initiation factor 4A2)
- TMSB4XP8 (TMSB4X pseudogene 8)
- SPARCL1 (SPARC like 1)
- USP48 (ubiquitin specific peptidase 48)
- CNP (2',3'-cyclic nucleotide 3' phosphodiesterase)
- RPL32 (ribosomal protein L32)
- RPL34 (ribosomal protein L34)
- PLP1 (proteolipid protein 1)
- CALM1 (calmodulin 1)
- BEX3 (brain expressed X-linked 3)
- TUBA1A (tubulin alpha 1a)
- BASP1 (brain abundant membrane attached signal protein 1)
- RPL37A (ribosomal protein L37a)
- RPS29 (ribosomal protein S29)
- TMSB4X (thymosin beta 4 X-linked)
- COX6A1 (cytochrome c oxidase subunit 6A1)
- MBP (myelin basic protein)
- CHN1 (chimerin 1)
- TMSB10 (thymosin beta 10)
- UBB (ubiquitin B)
- UBC (ubiquitin C)
- NRGN (neurogranin)
- TPT1 (tumor protein, translationally-controlled 1)

Set: pons
A broad mass of chiefly transverse nerve fibers conspicuous on the ventral surface of the brain of man and lower mammals at the anterior end of the medulla oblongata. (BRENDA Tissue and Enzyme Source Ontology, BTO_0001101)
